ZNF217 (zinc finger protein 217)
Homo sapiens, ChEA3 tissue library, muscle

Content: genes co-expressed with the factor in samples of this tissue

Co-expressed genes (300):
RPL7P35 KDM4E TRIM49B RP11-432M8.11 RFPL4B RP11-432M8.13 ZSCAN4 RP11-432M8.8 ZSCAN5DP TRIM48 RP11-60C6.5 PRAMEF14 PRR23D1 TRIM53CP TRIM51 DUXA RP11-60C6.6 FRG2B PRAMEF8 PRAMEF20 PRAMEF28P HNRNPCL2 FRG2 LEUTX RP11-735A19.2
PRAMEF6 TRIM51HP PRAMEF12 SSU72L5 RP11-321E2.13 SSU72L4 PRAMEF1 PNP FAM90A28P RP11-432M8.17 TRIM51BP AC073135.3 FRG2EP PRR23D2 RP11-321E2.6 ZNF705EP ZNF280A ZSCAN5C TRIM51FP PRAMEF15 TRIM43B TRIM51G AC004870.5 CTC-512J14.5 RP11-432M8.9
RP11-554D14.4 PRAMEF11 RP11-56P9.11 RP11-60C6.8 MBD3L2 RP11-432M8.2 KLF18 PRAMEF5 NLRP4 MBD3L3 ZSCAN5B HNRNPCL1 TRIM53AP TRIM53BP CTB-25J19.1 TRIM51DP KHDC1P1 PRSS58 PRELID3BP4 MBD3L5 PRAMEF10 TRIM43 ALYREF DPPA3 FAM90A27P
SSU72L2 SLC34A2 CCNA1 RBBP6 PRAMEF26 TRIM51CP HNRNPCL3 TRIM64B RP11-366M4.8 PRAMEF22 PRAMEF33 NT5C1B RP11-366M4.19 SNAI1P1 PRAMEF36P PRAMEF18 PRAMEF7 RFPL2 RP11-265D19.6 PRELID3BP6 ZNF705A NT5C1B-RDH14 TRIM43CP TRIM49C PRAMEF9
KHDC1L RFPL1 RP11-123G9.1 TPRX1 FAM90A25P RP11-366M4.14 TRIM64 RP11-63E5.1 TPRX2 TRIM49D1 NEUROG2 TRIM64FP C1DP2 ALPG TRIM49D2 RP11-707M1.9 B3GALNT2P1 GTF2F1 RP11-321E2.11 PRAMEF2 RP11-257K9.8 NXF1 ZNF679 PRAMEF17 CTD-2325A15.3
PRAMEF25 DBR1 SIAH1 CTC-360J11.5 DNTT FRG2C RP11-321E2.10 KRT19P1 ZNF296 PRAMEF4 RFPL3S RP11-440D17.5 PRAMEF27 RP11-219H23.2 RP11-107P7.1 RP11-88I21.1 TAF4B TRIM51EP PRAMEF30P PRAMEF13 STARP1 DEFB119 C1DP3 CTD-2132H18.5 RP11-506B6.7
FOXR1 PRAMEF32P AC073135.2 KLF17 CTC-360J11.6 RP11-56P9.4 ODC1 ZNF214 ATP5PBP3 AC084121.17 FAM90A23 AL008723.1 RP11-313I2.7 RP11-321E2.5 RP11-432M8.19 RP11-360K13.2 USP29 RP11-440D17.1 RP11-738O11.9 TRIM49 RP11-471N19.1 ZNF705D ZNHIT6 FRG2FP RP11-313I2.10
ATP5PBP7 RP11-72M10.5 SPTY2D1 FAM90A2P RP11-1217F2.22 PRAMEF35P ZNF735 ZNF705G C1DP4 ZNF551 CLEC17A RP11-351I21.7 FAM90A17 TFIP11 CT476828.11 CT476828.22 RFPL4A SSU72L6 NFYA UBTFL7 RBMXP4 RP11-432M8.12 FAM90A10 SRSF8 CTR9
PTP4A1 RP11-72M10.8 DUXB FOXO1B TRIM64EP RP11-292I17.1 PRELID3BP7 BRDTP1 RP11-1236K1.8 ZIM3 RFPL4AL1 BECN2 CTC-287O8.1 RFPL3 PRR20C INSM1 EOMES RP11-435F17.3 USP17L8 OR2W6P PHB1P11 SPANXN3 FBXO33 RP11-357K9.2 H1-6
PRR20A PRR20B PRR20D PRR20E RP11-10F11.3 ARC PRAMEF34P SPAG11A UBTFL5 RP11-432M8.3 CKBP1 UBTFL1 FAM90A13 AL031601.4 USP17L7 KLHL15 SPMAP2 UBTFL6 CTB-14A14.2 KRT8P50 FAM218A MAP2K4P1 TRIM36 FAHD2P1 EEF1A1P36
BHLHE22 RP11-1195F20.7 PRAMEF31P OXSR1 OR2B6 AC009237.4 RP11-404J24.1 SIRT1 DDIAS SLC10A4 AC018892.8 SETP21 DUSP21 RP11-432M8.16 OR10H1 AP000648.3 PSPN SRRT RP11-456P18.2 HMGB3P23 YTHDC1 TRIM64DP PIGHP1 RP11-72M10.2 CCR8
HNRNPF ALG1L15P AVPI1 UTS2 RP11-163O19.16 FAM90A15 RP11-72M10.7 EIF4A3 MED26 RP11-365H23.1 CDKN2AIP SYNJ1 RP11-554D14.5 RP11-432M8.20 SOX9 RP1-102E24.6 ZNF705B NUP58P1 UBE2FP1 EXOSC10 TAS2R2 AC079395.1 RP1-131F15.2 RP11-358N4.6 RP11-680E19.2
